Organism: Homo sapiens
Source: Rat Genome Database Pathway Ontology annotations
Evidence codes: ISO sequence orthology

Genes annotated directly (2):
- AHR: ISO PMID:10639156
- ARNT: ISO PMID:1317062

Pathway: aryl hydrocarbon receptor signaling pathway
The aryl hydrocarbon receptor (AhR) is a transcription factor whose ligands include a variety of aromatic hydrocarbons and which regulates the expression of phase I and phase II drug- and xenobiotic-metabolizing enzymes. Phase I enzymes convert otherwise inactive hydrocarbons into active metabolites with potential carcinogenic effects, thus rendering AhR a player in tumor initiation.
Identifier: PW:0000370
Synonyms: AhR signaling pathway
Parent terms: is a cellular detoxification pathway; is a xenobiotic metabolic pathway; is a basic helix-loop-helix signaling pathway
